Disease: middle cerebral artery infarction
Species: Mus musculus
Database: Alliance of Genome Resources disease annotations
Description: NECROSIS occurring in the MIDDLE CEREBRAL ARTERY distribution system which brings blood to the entire lateral aspects of each CEREBRAL HEMISPHERE. Clinical signs include impaired cognition; APHASIA; AGRAPHIA; weak and numbness in the face and arms, contralaterally or bilaterally depending on the infarction.
Identifier: DOID:3525
Synonyms: cerebral infarction, middle cerebral artery; Left Middle Cerebral Artery Infarction; MCA Infarction; MCAO; Middle Cerebral Artery Circulation Infarction; Middle Cerebral Artery Embolic Infarction
Parent terms: is a cerebral infarction; is a cerebral arterial disease
Evidence codes: IEA electronic annotation

Associated genes (150):
- Abcc8 (ATP-binding cassette, sub-family C member 8): implicated via orthology, IEA based on Abcc8 (Rno)
- Ace (angiotensin I converting enzyme): implicated via orthology, IEA based on Ace (Rno)
- Ace2 (angiotensin converting enzyme 2): marker via orthology, IEA based on Ace2 (Rno)
- Ager (advanced glycosylation end product-specific receptor): marker via orthology, IEA based on Ager (Rno)
- Agt (angiotensinogen): marker via orthology, IEA based on Agt (Rno)
- Aifm1 (apoptosis-inducing factor, mitochondrion-associated 1): marker via orthology, IEA based on Aifm1 (Rno)
- Ak1 (adenylate kinase 1): marker via orthology, IEA based on Ak1 (Rno)
- Alb (albumin): implicated via orthology, IEA based on ALB (Hsa)
- Ap2b1 (adaptor-related protein complex 2, beta 1 subunit): marker via orthology, IEA based on Ap2b1 (Rno)
- Apaf1 (apoptotic peptidase activating factor 1): marker via orthology, IEA based on Apaf1 (Rno)
- Apoe (apolipoprotein E): implicated via orthology, IEA based on Apoe (Rno)
- App (amyloid beta precursor protein): marker via orthology, IEA based on App (Rno)
- Aqp4 (aquaporin 4): marker via orthology, IEA based on Aqp4 (Rno)
- Arc (activity regulated cytoskeletal-associated protein): marker via orthology, IEA based on Arc (Rno)
- Bad (BCL2-associated agonist of cell death): implicated via orthology, IEA based on Bad (Rno)
- Bax (BCL2-associated X protein): marker via orthology, IEA based on Bax (Rno)
- Bcan (brevican): marker via orthology, IEA based on Bcan (Rno)
- Bcl2 (B cell leukemia/lymphoma 2): marker via orthology, IEA based on Bcl2 (Rno)
- Bdnf (brain derived neurotrophic factor): marker via orthology, IEA based on Bdnf (Rno)
- Becn1 (beclin 1, autophagy related): implicated via orthology, IEA based on Becn1 (Rno)
- Bnip3 (BCL2/adenovirus E1B interacting protein 3): marker via orthology, IEA based on Bnip3 (Rno)
- Bnip3l (BCL2/adenovirus E1B interacting protein 3-like): marker via orthology, IEA based on Bnip3l (Rno)
- C1qtnf6 (C1q and tumor necrosis factor related protein 6): marker via orthology, IEA based on C1qtnf6 (Rno)
- C3 (complement component 3): marker via orthology, IEA based on C3 (Rno)
- Calca (calcitonin/calcitonin-related polypeptide, alpha): marker via orthology, IEA based on Calca (Rno)
- Camk2a (calcium/calmodulin-dependent protein kinase II alpha): marker via orthology, IEA based on Camk2a (Rno)
- Casp3 (caspase 3): marker via orthology, IEA based on Casp3 (Rno)
- Casp6 (caspase 6): marker via orthology, IEA based on Casp6 (Rno)
- Casp9 (caspase 9): marker via orthology, IEA based on Casp9 (Rno)
- Cd86 (CD86 antigen): marker via orthology, IEA based on Cd86 (Rno)
- Cldn5 (claudin 5): marker via orthology, IEA based on Cldn5 (Rno)
- Creb1 (cAMP responsive element binding protein 1): implicated via orthology, IEA based on Creb1 (Rno)
- Crh (corticotropin releasing hormone): marker via orthology, IEA based on Crh (Rno)
- Crp (C-reactive protein, pentraxin-related): implicated via orthology, IEA based on CRP (Hsa)
- Crtc1 (CREB regulated transcription coactivator 1): marker via orthology, IEA based on Crtc1 (Rno)
- Csf3 (colony stimulating factor 3 (granulocyte)): marker via orthology, IEA based on Csf3 (Rno) | implicated via orthology, IEA based on CSF3 (Hsa)
- Cxcl10 (C-X-C motif chemokine ligand 10): implicated via orthology, IEA based on CXCL10 (Hsa)
- Cxcr3 (C-X-C motif chemokine receptor 3): marker via orthology, IEA based on Cxcr3 (Rno)
- Cyp2e1 (cytochrome P450, family 2, subfamily e, polypeptide 1): marker via orthology, IEA based on Cyp2e1 (Rno)
- Dicer1 (dicer 1, ribonuclease type III): marker via orthology, IEA based on Dicer1 (Rno)
- Dnmt3a (DNA methyltransferase 3A): implicated via orthology, IEA based on Dnmt3a (Rno)
- Dynll1 (dynein light chain LC8-type 1): marker via orthology, IEA based on Dynll1 (Rno)
- Egr1 (early growth response 1): marker via orthology, IEA based on Egr1 (Rno)
- Egr2 (early growth response 2): marker via orthology, IEA based on Egr2 (Rno)
- Egr4 (early growth response 4): marker via orthology, IEA based on Egr4 (Rno)
- Eif2s1 (eukaryotic translation initiation factor 2, subunit 1 alpha): implicated via orthology, IEA based on Eif2s1 (Rno)
- Elane (elastase, neutrophil expressed): implicated via orthology, IEA based on Elane (Rno)
- Epcam (epithelial cell adhesion molecule): marker via orthology, IEA based on Epcam (Rno)
- Ephb2 (Eph receptor B2): marker via orthology, IEA based on Ephb2 (Rno)
- Epn1 (epsin 1): marker via orthology, IEA based on Epn1 (Rno)
- Epo (erythropoietin): implicated via orthology, IEA based on EPO (Hsa)
- Ercc6 (excision repair cross-complementing rodent repair deficiency, complementation group 6): marker via orthology, IEA based on Ercc6 (Rno)
- F12 (coagulation factor XII (Hageman factor)): implicated via orthology, IEA based on F12 (Hsa)
- Fadd (Fas associated via death domain): marker via orthology, IEA based on Fadd (Rno)
- Fgf2 (fibroblast growth factor 2): marker via orthology, IEA based on Fgf2 (Rno)
- Gap43 (growth associated protein 43): marker via orthology, IEA based on Gap43 (Rno)
- Gapdh (glyceraldehyde-3-phosphate dehydrogenase): implicated via orthology, IEA based on Gapdh (Rno)
- Gapdhrt (glyceraldehyde-3-phosphate dehydrogenase, retrotransposed): implicated via orthology, IEA based on Gapdh (Rno)
- Gapdhrt2 (glyceraldehyde-3-phosphate dehydrogenase, retrotransposed 2): implicated via orthology, IEA based on Gapdh (Rno)
- Gch1 (GTP cyclohydrolase 1): marker via orthology, IEA based on Gch1 (Rno)
- Gdnf (glial cell line derived neurotrophic factor): implicated via orthology, IEA based on Gdnf (Rno)
- Ghrl (ghrelin): implicated via orthology, IEA based on Ghrl (Rno)
- Ghsr (growth hormone secretagogue receptor): implicated via orthology, IEA based on Ghsr (Rno)
- Glul (glutamate-ammonia ligase): marker via orthology, IEA based on Glul (Rno)
- Grin1 (glutamate receptor, ionotropic, NMDA1 (zeta 1)): marker via orthology, IEA based on Grin1 (Rno)
- Grin2a (glutamate receptor, ionotropic, NMDA2A (epsilon 1)): marker via orthology, IEA based on Grin2a (Rno)
- Grin2b (glutamate receptor, ionotropic, NMDA2B (epsilon 2)): marker via orthology, IEA based on Grin2b (Rno)
- Grin3a (glutamate receptor ionotropic, NMDA3A): marker via orthology, IEA based on Grin3a (Rno)
- Grin3b (glutamate receptor, ionotropic, NMDA3B): marker via orthology, IEA based on Grin3b (Rno)
- Grpel1 (GrpE-like 1, mitochondrial): marker via orthology, IEA based on Grpel1 (Rno)
- Gsk3b (glycogen synthase kinase 3 beta): implicated via orthology, IEA based on Gsk3b (Rno)
- Hamp (hepcidin antimicrobial peptide): marker via orthology, IEA based on Hamp (Rno)
- Hamp2 (hepcidin antimicrobial peptide 2): marker via orthology, IEA based on Hamp (Rno)
- Has2 (hyaluronan synthase 2): marker via orthology, IEA based on Has2 (Rno)
- Hdac4 (histone deacetylase 4): marker via orthology, IEA based on Hdac4 (Rno)
- Hdac5 (histone deacetylase 5): marker via orthology, IEA based on Hdac5 (Rno)
- Hdac9 (histone deacetylase 9): marker via orthology, IEA based on Hdac9 (Rno)
- Hif1a (hypoxia inducible factor 1, alpha subunit): implicated via orthology, IEA based on Hif1a (Rno)
- Hmgb1 (high mobility group box 1): marker via orthology, IEA based on Hmgb1 (Rno)
- Hmox1 (heme oxygenase 1): marker via orthology, IEA based on Hmox1 (Rno) | implicated via orthology, IEA based on HMOX1 (Hsa), Hmox1 (Rno)
- Hp (haptoglobin): marker via orthology, IEA based on Hp (Rno)
- Hspa4 (heat shock protein family A (Hsp70) member 4): implicated via orthology, IEA based on Hspa4 (Rno)
- Htra2 (HtrA serine peptidase 2): marker via orthology, IEA based on Htra2 (Rno)
- Hvcn1 (hydrogen voltage-gated channel 1): implicated via orthology, IEA based on Hvcn1 (Rno)
- Il13 (interleukin 13): marker via orthology, IEA based on Il13 (Rno)
- Il1b (interleukin 1 beta): marker via orthology, IEA based on Il1b (Rno)
- Il1rn (interleukin 1 receptor antagonist): implicated via orthology, IEA based on IL1RN (Hsa)
- Il4 (interleukin 4): marker via orthology, IEA based on Il4 (Rno)
- Il5 (interleukin 5): marker via orthology, IEA based on Il5 (Rno)
- Il6 (interleukin 6): marker via orthology, IEA based on Il6 (Rno)
- Ireb2 (iron responsive element binding protein 2): marker via orthology, IEA based on Ireb2 (Rno)
- Irf4 (interferon regulatory factor 4): marker via orthology, IEA based on Irf4 (Rno)
- Kcnn4 (potassium intermediate/small conductance calcium-activated channel, subfamily N, member 4): implicated via orthology, IEA based on Kcnn4 (Rno)
- Lig3 (ligase III, DNA, ATP-dependent): marker via orthology, IEA based on Lig3 (Rno)
- Mag (myelin-associated glycoprotein): implicated via orthology, IEA based on Mag (Rno)
- Mapk1 (mitogen-activated protein kinase 1): implicated via orthology, IEA based on Mapk1 (Rno)
- Mapk3 (mitogen-activated protein kinase 3): implicated via orthology, IEA based on Mapk3 (Rno)
- Mapt (microtubule-associated protein tau): marker via orthology, IEA based on Mapt (Rno)
- Mmp9 (matrix metallopeptidase 9): marker via orthology, IEA based on Mmp9 (Rno)
- Mt3 (metallothionein 3): marker via orthology, IEA based on Mt3 (Rno)
- Mtor (mechanistic target of rapamycin kinase): implicated via orthology, IEA based on Mtor (Rno)
- Nae1 (NEDD8 activating enzyme E1 subunit 1): marker via orthology, IEA based on Nae1 (Rno)
- Nampt (nicotinamide phosphoribosyltransferase): implicated via orthology, IEA based on Nampt (Rno)
- Ncam1 (neural cell adhesion molecule 1): implicated via orthology, IEA based on NCAM1 (Hsa), Ncam1 (Rno)
- Nfe2l2 (nuclear factor, erythroid derived 2, like 2): implicated via orthology, IEA based on Nfe2l2 (Rno)
- Nfkbia (nuclear factor of kappa light polypeptide gene enhancer in B cells inhibitor, alpha): marker via orthology, IEA based on Nfkbia (Rno)
- Ngf (nerve growth factor): implicated via orthology, IEA based on Ngf (Rno)
- Ngfr (nerve growth factor receptor (TNFR superfamily, member 16)): implicated via orthology, IEA based on Ngfr (Rno)
- Nod2 (nucleotide-binding oligomerization domain containing 2): marker via orthology, IEA based on Nod2 (Rno)
- Nos2 (nitric oxide synthase 2, inducible): marker via orthology, IEA based on Nos2 (Rno)
- Nox1 (NADPH oxidase 1): marker via orthology, IEA based on Nox1 (Rno)
- Nqo1 (NAD(P)H dehydrogenase, quinone 1): marker via orthology, IEA based on Nqo1 (Rno)
- Nrg1 (neuregulin 1): implicated via orthology, IEA based on NRG1 (Hsa)
- Ntrk2 (neurotrophic tyrosine kinase, receptor, type 2): marker via orthology, IEA based on Ntrk2 (Rno)
- Ogg1 (8-oxoguanine DNA-glycosylase 1): marker via orthology, IEA based on Ogg1 (Rno)
- Park7 (Parkinson disease (autosomal recessive, early onset) 7): implicated via orthology, IEA based on PARK7 (Hsa)
- Parp1 (poly (ADP-ribose) polymerase family, member 1): marker via orthology, IEA based on Parp1 (Rno)
- Pawr (pro-apoptotic WT1 regulator): marker via orthology, IEA based on Pawr (Rno)
- Pdgfra (platelet derived growth factor receptor, alpha polypeptide): implicated via orthology, IEA based on Pdgfra (Rno)
- Pdgfrb (platelet derived growth factor receptor, beta polypeptide): implicated via orthology, IEA based on Pdgfrb (Rno)
- Plat (plasminogen activator, tissue): marker via orthology, IEA based on Plat (Rno)
- Polb (polymerase (DNA directed), beta): marker via orthology, IEA based on Polb (Rno)
- Prkcg (protein kinase C, gamma): marker via orthology, IEA based on PRKCG (Hsa)
- Ptprz1 (protein tyrosine phosphatase receptor type Z, polypeptide 1): marker via orthology, IEA based on Ptprz1 (Rno)
- Rbfox3 (RNA binding protein, fox-1 homolog (C. elegans) 3): marker via orthology, IEA based on Rbfox3 (Rno)
- Rgma (repulsive guidance molecule family member A): marker via orthology, IEA based on Rgma (Rno)
- Rpl28 (ribosomal protein L28): marker via orthology, IEA based on Rpl28 (Rno)
- Runx1 (runt related transcription factor 1): implicated via orthology, IEA based on Runx1 (Rno)
- S100b (S100 protein, beta polypeptide, neural): marker via orthology, IEA based on S100b (Rno)
- Serpine1 (serine (or cysteine) peptidase inhibitor, clade E, member 1): marker via orthology, IEA based on Serpine1 (Rno)
- Serpinf1 (serine (or cysteine) peptidase inhibitor, clade F, member 1): implicated via orthology, IEA based on Serpinf1 (Rno)
- Shh (sonic hedgehog signaling molecule): implicated via orthology, IEA based on SHH (Hsa)
- Sirt1 (sirtuin 1): implicated via orthology, IEA based on Sirt1 (Rno)
- Slc12a2 (solute carrier family 12, member 2): marker via orthology, IEA based on SLC12A2 (Hsa) | implicated via orthology, IEA based on Slc12a2 (Rno)
- Slc1a2 (solute carrier family 1 (glial high affinity glutamate transporter), member 2): marker via orthology, IEA based on Slc1a2 (Rno)
- Slc2a1 (solute carrier family 2 (facilitated glucose transporter), member 1): marker via orthology, IEA based on Slc2a1 (Rno)
- Slc9a1 (solute carrier family 9 (sodium/hydrogen exchanger), member 1): implicated via orthology, IEA based on Slc9a1 (Rno)
- Smo (smoothened, frizzled class receptor): implicated via orthology, IEA based on Smo (Rno)
- Snap91 (synaptosomal-associated protein 91): marker via orthology, IEA based on Snap91 (Rno)
- Sod1 (superoxide dismutase 1, soluble): implicated via orthology, IEA based on Sod1 (Rno)
- Tgfb1 (transforming growth factor, beta 1): marker via orthology, IEA based on Tgfb1 (Rno)
- Th (tyrosine hydroxylase): marker via orthology, IEA based on Th (Rno)
- Tlr2 (toll-like receptor 2): marker via orthology, IEA based on Tlr2 (Rno)
- Tlr4 (toll-like receptor 4): marker via orthology, IEA based on Tlr4 (Rno)
- Tnf (tumor necrosis factor): implicated via orthology, IEA based on Tnf (Rno) | marker via orthology, IEA based on Tnf (Rno)
- Tnfrsf1a (tumor necrosis factor receptor superfamily, member 1a): implicated via orthology, IEA based on Tnfrsf1a (Rno)
- Trem1 (triggering receptor expressed on myeloid cells 1): implicated via orthology, IEA based on Trem1 (Rno)
- Upp1 (uridine phosphorylase 1): marker via orthology, IEA based on Upp1 (Rno)
- Vegfa (vascular endothelial growth factor A): implicated via orthology, IEA based on Vegfa (Rno)
- Xrcc1 (X-ray repair complementing 1): marker via orthology, IEA based on Xrcc1 (Rno)
